Organism: Sus scrofa
Source: Gene Ontology annotations
Aspect: biological process
Evidence codes: IEA electronic annotation

Genes annotated directly (1):
- RAB26 (RAB26, member RAS oncogene family): involved in, IEA

Further genes annotated to more specific terms (6):
FGF10, TGFB2, SOX10, TGFB3, TGFB1, PTF1A

GO term: exocrine system development
Progression of the exocrine system over time, from its formation to a mature structure. The exocrine system is a system of hormones and glands, where the glands secrete straight to a target site via ducts or tubes. The human exocrine system includes the salivary glands, sweat glands and many glands of the digestive system.
Identifier: GO:0035272
Parent terms: is a system development; is a animal gross anatomical part developmental process
Child terms with annotated genes: salivary gland development (4); exocrine pancreas development (1); lacrimal gland development (2)
